Organism: Homo sapiens
Source: MSigDB C2, Enrichment Map gene sets

Genes (5):
DKK1 DKK2 FZD1 WNT8A WNT8B

Pathway: BIOCARTA_WNT_LRP6_PATHWAY
